Set: Tumor Necrosis Factor-alpha
Species: Homo sapiens
Database: Enrichr library PhenGenI Association 2021
Set type: genes mapped to variants associated with a trait
Resource: https://www.ncbi.nlm.nih.gov/gap/phegeni

Genes (102):
- ABO (ABO, alpha 1-3-N-acetylgalactosaminyltransferase and alpha 1-3-galactosyltransferase)
- ADRA1D (adrenoceptor alpha 1D)
- AHR (aryl hydrocarbon receptor)
- ARL6IP1P3 (ARF like GTPase 6 interacting protein 1 pseudogene 3)
- ARMC12 (armadillo repeat containing 12)
- AVEN (apoptosis and caspase activation inhibitor)
- B3GALNT1 (beta-1,3-N-acetylgalactosaminyltransferase 1 (Globoside blood group))
- CDH23 (cadherin related 23)
- CHRM3 (cholinergic receptor muscarinic 3)
- CHRM5 (cholinergic receptor muscarinic 5)
- CICP17 (capicua transcriptional repressor pseudogene 17)
- CLPSL2 (colipase like 2)
- CYCSP6 (CYCS pseudogene 6)
- DOCK1 (dedicator of cytokinesis 1)
- EDN1 (endothelin 1)
- EMC7 (ER membrane protein complex subunit 7)
- ERCC6L2-AS1 (ERCC6L2 antisense RNA 1)
- FGF18 (fibroblast growth factor 18)
- FLJ33581
- FOXB2 (forkhead box B2)
- FRAT2 (FRAT regulator of Wnt signaling pathway 2)
- FUT8-AS1 (FUT8 antisense RNA 1)
- GAPDHP53 (glyceraldehyde 3 phosphate dehydrogenase pseudogene 53)
- GLRB (glycine receptor beta)
- GPR139 (G protein-coupled receptor 139)
- GPRC5B (G protein-coupled receptor class C group 5 member B)
- GPRC5D (G protein-coupled receptor class C group 5 member D)
- GSTM5P1 (glutathione S-transferase mu 5 pseudogene 1)
- HAS2-AS1 (HAS2 antisense RNA 1)
- HEBP1 (heme binding protein 1)
- HIGD1AP2 (HIG1 hypoxia inducible domain family member 1A pseudogene 2)
- HPRT1P2 (hypoxanthine phosphoribosyltransferase 1 pseudogene 2)
- IKZF2 (IKAROS family zinc finger 2)
- IMPDH1P9 (inosine monophosphate dehydrogenase 1 pseudogene 9)
- IQUB (IQ motif and ubiquitin domain containing)
- IRX1 (iroquois homeobox 1)
- KCNIP4 (potassium voltage-gated channel interacting protein 4)
- LINC00924 (long independently transcribed non-coding RNA 924)
- LINC01020 (long independently transcribed non-coding RNA 1020)
- LINC01098 (long independently transcribed non-coding RNA 1098)
- LINC01099 (long independently transcribed non-coding RNA 1099)
- LOC101927587
- LOC101929085
- LOC102724960 (uncharacterized LOC102724960)
- LYPLA1P1 (LYPLA1 pseudogene 1)
- MAML2 (mastermind like transcriptional coactivator 2)
- MED12L (mediator complex subunit 12L)
- MIR4708 (microRNA 4708)
- MIR548A1 (microRNA 548a-1)
- MIR548AG1 (microRNA 548ag-1)
- MIR5579 (microRNA 5579)
- MKRN7P (makorin ring finger protein 7, pseudogene)
- MMS19 (MMS19 cytosolic iron-sulfur assembly component)
- MRPS35P1 (mitochondrial ribosomal protein S35 pseudogene 1)
- MRPS36P1 (mitochondrial ribosomal protein S36 pseudogene 1)
- MRPS36P3 (mitochondrial ribosomal protein S36 pseudogene 3)
- NAPG (NSF attachment protein gamma)
- NMD3 (NMD3 ribosome export adaptor)
- NPM1P11 (nucleophosmin 1 pseudogene 11)
- NR2F2-AS1 (NR2F2 antisense RNA 1)
- NTM (neurotrimin)
- OPCML (opioid binding protein/cell adhesion molecule like)
- OR52M1 (olfactory receptor family 52 subfamily M member 1)
- OR52M2P (olfactory receptor family 52 subfamily M member 2 pseudogene)
- PAK5 (p21 (RAC1) activated kinase 5)
- PCA3 (prostate cancer associated 3)
- PELI2 (pellino E3 ubiquitin protein ligase family member 2)
- PGAM1 (phosphoglycerate mutase 1)
- PGAM1P1 (phosphoglycerate mutase 1 pseudogene 1)
- PHYH (phytanoyl-CoA 2-hydroxylase)
- PKNOX1 (PBX/knotted 1 homeobox 1)
- PLK2 (polo like kinase 2)
- POM121L12 (POM121 transmembrane nucleoporin like 12)
- PPA1 (inorganic pyrophosphatase 1)
- PPARG (peroxisome proliferator activated receptor gamma)
- PSMA7P1 (proteasome subunit alpha 7 pseudogene 1)
- PTMAP5 (prothymosin alpha pseudogene 5)
- RAD17P1 (RAD17 pseudogene 1)
- REG3G (regenerating family member 3 gamma)
- RIMBP2 (RIMS binding protein 2)
- RNF150 (ring finger protein 150)
- RPL15P3 (ribosomal protein L15 pseudogene 3)
- RPL19P11 (ribosomal protein L19 pseudogene 11)
- RPL23AP52 (ribosomal protein L23a pseudogene 52)
- RPL31P48 (ribosomal protein L31 pseudogene 48)
- RPL34P20 (ribosomal protein L34 pseudogene 20)
- RPL7AP12 (ribosomal protein L7a pseudogene 12)
- RRAGC (Ras related GTP binding C)
- RRP12 (ribosomal RNA processing 12 homolog)
- SCAI (suppressor of cancer cell invasion)
- SMIM23 (small integral membrane protein 23)
- SPTSSB (serine palmitoyltransferase small subunit B)
- SRIP1 (sorcin pseudogene 1)
- TIMP4 (TIMP metallopeptidase inhibitor 4)
- TMEM117 (transmembrane protein 117)
- TMEM260 (transmembrane protein 260)
- TUBB6P1 (tubulin beta 6 class V pseudogene 1)
- UCMA (upper zone of growth plate and cartilage matrix associated)
- VENTXP3 (VENT homeobox pseudogene 3)
- WDR70 (WD repeat domain 70)
- ZNF334 (zinc finger protein 334)
- ZNF663P (zinc finger protein 663, pseudogene)
